# mucopolysaccharidosis IVA

Organism: Homo sapiens
Source: Alliance of Genome Resources disease annotations
Evidence codes: IAGP association of genotype and phenotype

A mucopolysaccharidosis IV characterized by intracellular accumulation of keratan sulfate and chondroitin-6-sulfate resulting in short stature, skeletal dysplasia, dental anomalies, and corneal clouding that has material basis in homozygous or compound heterozygous mutation in the GALNS gene on chromosome 16q24.3.

Associated genes (1):
- GALNS (galactosamine (N-acetyl)-6-sulfatase): implicated, IAGP

Identifier: DOID:0111391
Synonyms: GALNS deficiencies; GALNS Deficiency; GALNS-RELATED CONDITION; Morquio A Disease; Morquio Syndrome A; MPS4A
Parent terms: is a autosomal recessive disease; is a mucopolysaccharidosis IV
